Organism: Homo sapiens
Source: ChEA3 tissue library, lymphatic
Content: genes co-expressed with the factor in samples of this tissue

Co-expressed genes (300):
RP11-694O4.1, HIF3A, ZNG1E, SPATA4, HMGN1P14, SLC25A48, PRRG3, RP11-154D6.2, KCNJ2, NEK8, RP11-24B13.2, ZNF688, TNFSF13B, LIN52, AC006509.7, SENP5, MIXL1, NCALD, WIPF3, MAFF, BTBD9, LCMT2, RGS16, RPS6KA6, GREM1,
MLLT3, MAST4, KCNJ15, GBP1P1, TRIM13, LYPD4, USP8, LRTM1, APOBEC3D, SLC60A2P1, MARCHF6, SHOX, ZNF302, CD47, UBE2N, GTF2H5, HS3ST1, LIPH, RHOXF2B, CCDC170, GTF2IP13, ST8SIA1, NTNG1, NOG, VLDLR,
NEUROD2, AC000367.1, CFAP251, MARVELD2, FAM107A, CACNA1A, KLLN, HSPA4, RP11-113I24.1, VRK3, MYADML, BTBD7P1, SENP7, BROX, RP11-38O23.4, HNF4A, SINHCAFP3, YIPF4, LRRC4C, CSTF1, PLEKHA3, FGF23, TTPAL, NABP1, KCNJ3,
PAN3, B3GNT7, LEKR1, BTN3A2, OR7M1P, CTD-2290C23.1, RP11-217O12.1, AMFR, PPM1N, RP11-1109M24.13, MTCYBP3, HTATSF1P1, RPL7AP60, SCYL3, CRB1, SCIN, CARMIL1, TTLL10, RPL23AP46, ENPP1, NR6A1, MTMR8, ZBTB8OSP2, RAB11FIP1, AC107982.4,
RP3-497J21.1, ARIH1, SLITRK2, PLEKHN1, RP1-309K20.6, DLX6, PPIAP7, SPINK2, CEP43, AC107983.4, RP3-499B10.3, PIGY, RPS3AP46, AC104978.1, TRGV9, GNGT1, SLC61A1, STAC, ELAPOR1, RP11-624D20.1, CFL1P4, HEPACAM, ARHGAP15, MTND2P8, RASGEF1B,
MTND5P2, TNFSF11, RP5-1009N12.1, CD200R1, TADA1, IPCEF1, CATSPER1, RP3-522P13.1, RP11-556O9.4, LIF, TSPYL4, PRH1, SNRPGP2, IFITM2, RTKN2, AC005336.5, XCL2, RPL17P49, IFNL1, AC006033.22, TTC17, RP11-396M11.1, RP11-266L9.4, IL23R, AXL,
RP1-209B5.2, L34079.2, SRGAP3, RP5-1163L11.2, TRBVB, EEF1DP3, RPL15P3, TBR1, CALHM2, TRDC, FAM120B, TIAM1, LST1, RP11-209A2.1, USP41P, ACTG1P23, RP11-40H20.5, RARG, CEP83, GAPDHP28, ATP5F1EP2, RP11-2H8.4, TSPAN32, RP11-232D9.1, SF3A3P2,
RPL37AP1, IFITM1, EMBP1, RPL7P49, TDRKH, WBP1LP1, RP11-420H19.3, GALNTL5, AC010412.1, AC022405.1, RP11-271K11.5, TMEM229B, STK26, RP11-640B6.1, GIT2, GMFB, PTGDR, CTD-2576D5.3, ZNF725P, ZC2HC1C, TRGC1, AC021016.7, TBC1D31, IL4I1, CARD9,
TUBGCP4, AL513412.1, SMAP1, CNOT9, RP11-15B24.5, RP13-228J13.5, TIMM50, ZNG1C, AC055733.1, XCL1, ZFP36L1, MTND6P18, CTC-273B12.7, ZNF81, TMEM106B, MTND4P14, CYP24A1, PIGM, HSP90AB4P, EFHC2, RP11-262M14.2, UBTFL11, LMOD3, RPL31P33, TXK,
KRT86, BCAS2P2, MTCO3P13, IL27RA, ANKDD1B, ZBTB8OSP1, BCAS1, RAB12, RPS23P8, RP5-988G15.1, RP11-190C22.1, HAUS6P1, COMMD4, EEF1A1P32, EEF1A1P3, RP11-972K6.1, B3GAT2, ZNF121, IL1R1, FARS2, SPN, RP11-90H3.1, EMP3, RAPGEF6, TNFRSF4,
RPL5P13, BCDIN3D, CTD-3074O7.11, AC073610.5, RNF168, YWHAEP7, RP11-538P18.1, BIN2P1, PDE6G, RP11-627K11.1, ATAD2B, RP11-330L19.1, SLC25A40, KLRF2, KRT18P31, CTB-75G16.1, AL358852.1, CTD-2275D10.2, RPS27P14, RP11-382A20.1, FNTAP2, PIGUP1, TTC28, NECAP1P2, RP4-728D4.3,
CTD-2583A14.9, ALKBH1, CTC-512J14.5, ZBTB16, FXYD5, PLEKHF1, AHI1, SNAP29, KCNIP4, GALC, KRT8P50, CTD-3138B18.4, RP11-295B17.6, SPDYE21, RP3-323K23.3, NDUFAF4P4, RP11-156F23.2, YWHAZP5, EFCAB8, TMOD4, CASTOR1, PRAM1, CD300LF, AP000350.10, ACTBP1

Transcription factor: MYOG (myogenin)
